# NONHSAG049836

Organism: Homo sapiens
Source: miEAA, NPInter mature

microRNAs (6):
hsa-miR-324-3p, hsa-miR-125a-3p, hsa-miR-214-5p, hsa-miR-374a-3p, hsa-miR-339-5p, hsa-miR-370-3p
